methylation
Arabidopsis thaliana, Gene Ontology annotations

The process in which a methyl group is covalently attached to a molecule.

Identifier: GO:0032259
Parent terms: is a metabolic process
Child terms with annotated genes: macromolecule methylation (65)
Aspect: biological process
Evidence codes: IBA biological aspect of ancestor; IDA direct assay; IMP mutant phenotype

Genes annotated directly (4):
- AT1G19340 (Methyltransferase MT-A70 family protein): involved in, IDA PMID:36163360
- AT4G35987 (S-adenosyl-L-methionine-dependent methyltransferases superfamily protein): involved in, IMP PMID:24285794
- AT4G36470 (S-adenosyl-L-methionine-dependent methyltransferases superfamily protein): involved in, IDA PMID:34586497; IBA
- SBI1 (Leucine carboxyl methyltransferase): involved in, IDA PMID:21558554

Genes annotated directly: involved in, IBA (37):
- AT1G15125 (S-adenosyl-L-methionine-dependent methyltransferases superfamily protein)
- AT1G33030 (O-methyltransferase family protein)
- AT1G51990 (O-methyltransferase family protein)
- AT1G62900 (S-adenosyl-L-methionine-dependent methyltransferases superfamily protein)
- AT1G66690 (S-adenosyl-L-methionine-dependent methyltransferases superfamily protein)
- AT1G66720 (S-adenosyl-L-methionine-dependent methyltransferases superfamily protein)
- AT1G68040 (S-adenosyl-L-methionine-dependent methyltransferases superfamily protein)
- AT1G77520 (O-methyltransferase family protein)
- AT1G77530 (O-methyltransferase family protein)
- AT2G14060 (S-adenosyl-L-methionine-dependent methyltransferases superfamily protein)
- AT3G21950 (S-adenosyl-L-methionine-dependent methyltransferases superfamily protein)
- AT3G44840 (S-adenosyl-L-methionine-dependent methyltransferases superfamily protein)
- AT3G44870 (S-adenosyl-L-methionine-dependent methyltransferases superfamily protein)
- AT3G53140 (O-methyltransferase family protein)
- AT4G35150 (O-methyltransferase family protein)
- AT4G35160 (O-methyltransferase family protein)
- AT5G04380 (S-adenosyl-L-methionine-dependent methyltransferases superfamily protein)
- AT5G37170 (O-methyltransferase family protein)
- AT5G37970 (S-adenosyl-L-methionine-dependent methyltransferase superfamily protein)
- AT5G37990 (S-adenosyl-L-methionine-dependent methyltransferase superfamily protein)
- AT5G38100 (S-adenosyl-L-methionine-dependent methyltransferases superfamily protein)
- AT5G38780 (S-adenosyl-L-methionine-dependent methyltransferases superfamily protein)
- AT5G53810 (O-methyltransferase family protein)
- AT5G66430 (S-adenosyl-L-methionine-dependent methyltransferases superfamily protein)
- BSMT1 (S-adenosyl-L-methionine-dependent methyltransferases superfamily protein)
- FAMT (farnesoic acid carboxyl-O-methyltransferase)
- GAMT1 (S-adenosyl-L-methionine-dependent methyltransferases superfamily protein)
- GAMT2 (gibberellic acid methyltransferase 2)
- IAMT1 (IAA carboxylmethyltransferase 1)
- IGMT1 (O-methyltransferase family protein)
- IGMT2 (O-methyltransferase family protein)
- IGMT3 (O-methyltransferase family protein)
- IGMT4 (O-methyltransferase family protein)
- IGMT5 (O-methyltransferase family protein)
- JMT (jasmonic acid carboxyl methyltransferase)
- OMT1 (O-methyltransferase 1)
- PXMT1 (S-adenosyl-L-methionine-dependent methyltransferases superfamily protein)

Shown not to apply (1):
- MOM (ATP-dependent helicase family protein): involved in, IMP PMID:10821279

Further genes annotated to more specific terms (65):
- ABO1 (IKI3 family protein)
- AT1G06560 (NOL1/NOP2/sun family protein)
- AT1G30545 (S-adenosyl-L-methionine-dependent methyltransferase superfamily protein)
- AT1G30550 (S-adenosyl-L-methionine-dependent methyltransferase superfamily protein)
- AT1G36310 (S-adenosyl-L-methionine-dependent methyltransferases superfamily protein)
- AT1G45231 (S-adenosyl-L-methionine-dependent methyltransferases superfamily protein)
- AT1G54310 (S-adenosyl-L-methionine-dependent methyltransferases superfamily protein)
- AT1G55790 (ferredoxin-fold anticodon-binding domain protein)
- AT1G55800 (uncharacterized protein)
- AT1G55803 (ferredoxin-fold anticodon-binding domain protein)
- AT1G60230 (Radical SAM superfamily protein)
- AT2G11045 (ATP-binding protein)
- AT2G19870 (tRNA/rRNA methyltransferase (SpoU) family protein)
- AT2G22400 (S-adenosyl-L-methionine-dependent methyltransferases superfamily protein)
- AT2G39670 (Radical SAM superfamily protein)
- AT2G45730 (eukaryotic initiation factor 3 gamma subunit family protein)
- AT3G19630 (Radical SAM superfamily protein)
- AT3G20650 (mRNA capping enzyme family protein)
- AT3G28460 (methyltransferase)
- AT3G52210 (S-adenosyl-L-methionine-dependent methyltransferases superfamily protein)
- AT3G55160 (thyroid adenoma-associated-like protein)
- AT3G56120 (S-adenosyl-L-methionine-dependent methyltransferases superfamily protein)
- AT3G57000 (nucleolar essential protein-like protein)
- AT4G01880 (methyltransferase)
- AT4G04670 (Met-10+ like family protein / kelch repeat-containing protein)
- AT4G17610 (tRNA/rRNA methyltransferase (SpoU) family protein)
- AT4G25730 (FtsJ-like methyltransferase family protein)
- AT4G26485 (methyltransferase small domain protein)
- AT4G26600 (S-adenosyl-L-methionine-dependent methyltransferases superfamily protein)
- AT4G27340 (Met-10+ like family protein)
- AT4G40000 (S-adenosyl-L-methionine-dependent methyltransferases superfamily protein)
- AT5G01160 (RING/U-box superfamily protein)
- AT5G01230 (S-adenosyl-L-methionine-dependent methyltransferases superfamily protein)
- AT5G10620 (methyltransferase)
- AT5G10910 (mraW methylase family protein)
- AT5G13830 (FtsJ-like methyltransferase family protein)
- AT5G14600 (S-adenosyl-L-methionine-dependent methyltransferases superfamily protein)
- AT5G15390 (tRNA/rRNA methyltransferase (SpoU) family protein)
- AT5G17660 (tRNA (guanine-N-7) methyltransferase)
- AT5G24840 (tRNA (guanine-N-7) methyltransferase)
- AT5G25030 (ATP-binding protein (DUF2431))
- AT5G26180 (S-adenosyl-L-methionine-dependent methyltransferases superfamily protein)
- AT5G50110 (S-adenosyl-L-methionine-dependent methyltransferases superfamily protein)
- AT5G52490 (Fibrillarin family protein)
- AT5G56060 (ATP-binding protein, putative (DUF2431))
- AT5G56075 (methyltransferase small domain protein, putative (DUF2431))
- AT5G66180 (S-adenosyl-L-methionine-dependent methyltransferases superfamily protein)
- DIM1A (Ribosomal RNA adenine dimethylase family protein)
- DIM1B (Ribosomal RNA adenine dimethylase family protein)
- DRL1
- EMB1691 (Methyltransferase MT-A70 family protein)
- EMB2016 (embryo defective 2016)
- FIB1 (fibrillarin 1)
- FIB2 (fibrillarin 2)
- FIP37 (FKBP12 interacting protein 37)
- LSMT-L (Rubisco methyltransferase family protein)
- MTA (mRNAadenosine methylase)
- OLI2 (S-adenosyl-L-methionine-dependent methyltransferases superfamily protein)
- PFC1 (Ribosomal RNA adenine dimethylase family protein)
- PRMT10 (protein arginine methyltransferase 10)
- PRMT4A (protein arginine methyltransferase 4A)
- PRMT4B (protein arginine methyltransferase 4B)
- RID2 (S-adenosyl-L-methionine-dependent methyltransferases superfamily protein)
- TRM10
- TRM82 (Transducin/WD40 repeat-like superfamily protein)
